Organism: Rattus norvegicus
Source: Gene Ontology annotations
Aspect: biological process
Evidence codes: IBA biological aspect of ancestor; IEA electronic annotation; ISO sequence orthology; ISS sequence or structural similarity

Genes annotated directly (7):
- Ctc1 (CST telomere replication complex component 1): acts upstream of or within, ISO | involved in, IBA
- Dclre1b (DNA cross-link repair 1B): involved in, ISO
- Rad51 (RAD51 recombinase): involved in, ISO
- Slx1b (SLX1 homolog B, structure-specific endonuclease subunit): involved in, ISO
- Stn1 (STN1 subunit of CST complex): involved in, ISS; IBA; ISO
- Terf2ip (TERF2 interacting protein): involved in, ISS; IBA; IEA; ISO
- Zbtb48 (zinc finger and BTB domain containing 48): involved in, IEA; ISO

Further genes annotated to more specific terms (17):
- Acd (ACD, shelterin complex subunit and telomerase recruitment factor)
- Dkc1 (dyskerin pseudouridine synthase 1)
- Gar1 (GAR1 ribonucleoprotein)
- Hmbox1 (homeobox containing 1)
- Hsp90aa1 (heat shock protein 90 alpha family class A member 1)
- Hsp90ab1 (heat shock protein 90 alpha family class B member 1)
- Nhp2 (NHP2 ribonucleoprotein)
- Nop10 (NOP10 ribonucleoprotein)
- Pinx1 (PIN2/TERF1 interacting, telomerase inhibitor 1)
- Pot1 (protection of telomeres 1)
- Ptges3 (prostaglandin E synthase 3)
- Rad50 (RAD50 double strand break repair protein)
- Terc (telomerase RNA component)
- Terf1 (telomeric repeat binding factor 1)
- Tert (telomerase reverse transcriptase)
- Wrap53 (WD repeat containing, antisense to TP53)
- Xrcc5 (X-ray repair cross complementing 5)

GO term: telomere maintenance via telomere lengthening
Any process that contributes to the maintenance of proper telomeric length and structure by affecting and monitoring the activity of telomeric proteins and lengthening the telomeric DNA.
Identifier: GO:0010833
Parent terms: is a telomere maintenance
Child terms with annotated genes: telomere maintenance via telomerase (17)
